hsa-miR-3144-5p
Homo sapiens, Harmonizome dataset TargetScan Predicted Conserved microRNA Targets

Link: http://www.targetscan.org/cgi-bin/targetscan/vert_70/targetscan.cgi?mirg=hsa-miR-3144-5p
Set type: microRNA
Association: target gene-microRNA associations predicted using conserved miRNA seed sequences
Measurement: association by computational motif search

Genes (122):
GABRB1, SMARCD2, ANHX, NCOA5, VPS26B, PIGZ, KIF1B, PLA2G4E, PPIP5K1, TPM3, PLEKHA4, TOMM34, B4GALNT4, CLASP1, VWA3A, CCNQ, TENM4, ZFP36, CD79B, ZNF579, BAGE2, BAGE3, CAPN12, SHISA6, SORT1,
INPP5D, NAA40, C2CD2L, GGT7, C22orf46P, CDC37, CACNG6, JPH4, DNMT3B, SETD6, ZNF384, TCF7, TANC2, ZNF784, ZC3H7B, UBL4A, GIGYF1, POU2F2, RGS3, SLC26A4, TRIM62, SYNGR1, GLMP, KCTD15, GIT1,
BRD2, LASP1, PPP1R9B, EGR3, STRBP, B3GNT9, TBKBP1, CTIF, ZHX3, VTI1A, ALX4, ARK2C, MAP3K11, HIPK2, TMEM198, SCRT2, SUFU, ICE2, NSD1, RCE1, BCAM, PAIP2B, PPP2R5D, SEC61A1, NNAT,
IRF2BP1, GDAP2, FBXL18, SLC6A9, KLC4, N4BP1, MAML1, ZNF207, SPTBN4, MEIS1, CHRNE, CMIP, PDK2, LHX6, SPTB, CPLX2, VPS37D, AGPAT4, C19orf12, DCHS1, DYRK2, DMWD, CREBZF, ADCY6, STX1B,
CACNG2, ZNF664, NKPD1, VSIG8, TPRG1, SYT7, ZBTB44, ELK1, SBK1, PCBP2, ATP1B2, VPS37B, MYT1L, PLEKHA6, PHC3, ALPK3, ZBTB47, DVL3, ADGRL1, PPARGC1B, TRIM67, NPTXR
